Transcription factor: FOXP1 (forkhead box P1)
Species: Homo sapiens
Database: ChEA3 tissue library, retina
Content: genes co-expressed with the factor in samples of this tissue

Co-expressed genes (300):
MEIOC, HOOK3, SLC30A3, DNAH5, SRGAP2B, CFAP299, MTAP, MTND4P14, DNAJC10, UPP2, LLPH, HLA-V, SAMD4A, DSE, POC1B, AOX3P, GFOD1, ADAM3A, OR2A12, NBPF2P, GCSAML, RP11-597D13.7, STMND1, RBMS3, TLL2,
AGO2, RAD54L2, IL1RAP, FAM111B, USP8, PLB1, SLC9D1, HIVEP1, TOR1AIP2, TXK, LCT, SLC9C1, SFT2D2, AOX2P, CIITA, MECOM, CD38, IL15, ZG16, SP100, EFCAB5, SLC22A11, TPTE2P2, RP1-274L7.4, MPEG1,
DUSP11, CLN8, NABP1, ATP6V0A2, RP11-226E21.4, MR1, SLCO4C1, LCLAT1, RP11-244K5.6, A1BG, MGAM, FAM177A1, POPDC1, NXPE1, ROCK1P1, ITGA1, TJP1, FGD5P1, RSPRY1, PTGR1, HPSE, SRGAP2C, ITGAX, BMP2K, TRABD2A,
LPIN1, TSC22D2, SLC52A1, RP11-203I2.2, ERI1, MS4A6A, CTTNBP2NL, EPS15P1, CPD, AMD1P4, LVRN, SLC18A1, CALHM5, CCDC149, DBT, INKA2, GYPA, SMIM31, VNN1, GAB3, SLC35D4, FGD2, FCAR, RP1-217P22.2, ELOC,
PSG3, ADI1, OAS2, SAMD3, CR1, SIDT1, C4orf17, CHIT1, HLA-L, RP11-169L17.3, DNAH11, ITIH1, CFAP107, SLAMF6, MILR1, PSG2, FBXO48, NPAP1, TMC7, CD300E, ZKSCAN3, DPPA4, DHRS2, LPA, GADL1,
PGM5P2, TMEM154, RP4-569D19.5, CFL1P1, TTL, GBP5, UEVLD, C5orf63, LDHAL6CP, LILRB4, IFNW1, PSG1, RP11-536C10.3, RIPPLY3, KCNV1, AC063976.7, CCDC83, FOXL2NB, CCDC144A, SULT1C2P2, GCKR, RP5-1063M23.3, CCDC169, TRAF3IP3, VTI1A,
STK3, PATE4, ADCY10, TPCN2, PLCXD3, SAMD9L, CFTR, LGALS14, SLC22A2, SLC22A25, PSG5, KRT18P59, SDR42E1, ANKRD36BP2, GPR183, RAB21, NPB, RP11-38O23.4, POU2F3, FYB1, HNRNPA3P14, F2RL3, KCNE4, RP11-749H20.3, S1PR2,
ROS1, ENPP1, RP11-646I6.3, LTO1, B3GNT5, TMPRSS11B, PCSK7, CHP2, MORC4, TFPI, RP11-72K17.2, SPDYE4, RP11-508N22.9, NOX5, APOL6, RP5-1198O20.5, GAPT, TRIM22, ADGRF1, MYOM3, CEACAM19, LINC00680, MUC16, SACK1F, HIBCH,
IL6R, AC008565.1, CTD-2311M21.2, RDH16, HEMGN, UBE2U, BMS1P17, CYP4F22, SPATA6L, MTATP6P9, AC069542.1, ZIK1P1, RP11-455G16.1, PHEX, CYSLTR2, MTND5P6, IL36R, NOTCH2NLA, CYP3A5, IL31RA, KLRD1, AKR1B15, SAR1B, SLC35A3, REDIC1,
FSIP2, MTND5P30, EFCAB3, MYORG, HPSE2, MTCO1P46, MTCYBP14, VSIG1, MTND6P19, HTN1, SRD5A1, AL365202.1, TCF23, TMEM106A, CCDC90B, IL20, TESPA1, HLA-DMB, FMO5, TCP11L2, USP9YP21, RP11-9J18.1, MAB21L4, MIPOL1, ASZ1,
TTC34, CLEC12A, AC006355.3, FCRL1, PRY, CD3G, OR51K1P, FGD5, TLR10, TACR2, ATXN3, INSL4, CASP10, SPTLC3, FUT1, DELEC1, TMEM45A, AP002962.1, RP11-93M12.1, RSU1P2, SLC10A2, TNFRSF9, SLFN12L, SLAMF1, GK5,
OFCC1, FLG2, PRY2, UTS2B, SIRPB1, HHAT, OR7E162P, RPL5P21, PUS7L, HNRNPA1P54, RP11-113C12.4, CIBAR2, MS4A14, OR52E4, RP11-1217F2.18, RP11-57K17.1, ARHGAP15, USP9YP3, PTGIR, ZC3H11D, MTRFR, GMFG, HOATZ, GATAD1, MTATP6P23
